Organism: Macaca mulatta
Source: Gene Ontology annotations
Aspect: biological process
Evidence codes: IEA electronic annotation

Genes annotated directly (2):
- FAM3A (FAM3 metabolism regulating signaling molecule A): involved in, IEA
- USP15 (ubiquitin specific peptidase 15): involved in, IEA

GO term: negative regulation of antifungal innate immune response
Any process that stops, prevents or reduces the frequency, rate or extent of an antifungal innate immune response.
Identifier: GO:1905035
Synonyms: down regulation of antifungal innate immune response; down-regulation of antifungal innate immune response; downregulation of antifungal innate immune response
Parent terms: is a negative regulation of innate immune response; is a regulation of antifungal innate immune response
Regulates: negatively regulates antifungal innate immune response
